SREBF2 (sterol regulatory element binding transcription factor 2)
Homo sapiens, ChEA3 tissue library, osteoblast

Content: genes co-expressed with the factor in samples of this tissue

Co-expressed genes (300):
DHCR24, FADS2, DHCR7, FASN, MSMO1, FDFT1, DCAF11, VAT1, HMGCR, MICU1, PLA2G3, LRRC20, INTS9, DOCK4, THEM6, MVK, HMGCS1, HS1BP3, TTC5, LSS, ACSS2, DCAF4, BIN1, ST8SIA6, SQLE,
ACO1, SCARB1, SCD, CDK4, ACOD1, GNPDA1, DVL2, MVD, PIP4P1, EFNA1, ACACA, KAT5, CDKL2, FADS1, APEH, DDX28, LAMA1, ERG28, FDPS, NPFFR2, ALG1, PRKCQ, PCYT2, ZNF815P, CYRIA,
CAD, OR7E11P, MTHFD1, L3MBTL2, C14orf93, PEPD, IDH1, MERTK, EIF1AXP1, ENO1P4, DEFA9P, DEFA8P, RDH12, TP53, RPS17P11, ATP6V0D1, TUBB4A, DNAJB12, HCK, VPS33A, CFAP144, ACO2, IFI16, FOXRED2, IP6K1,
ERCC3, PI4K2A, CCL8, BABAM2, XXBAC-BPG181B23.6, ACTR1A, CCDC22, EIF4A1P10, NCR3LG1, ASB9, UNC45A, MAP3K3, NRROS, TAF6L, ADIPOR2, CLPSL2, INPP5K, GNA12, AC243790.1, C10orf95, JUP, QARS, SLFN13, RP11-284B18.3, ACTR5,
DNAAF19, ULK4P3, LDLR, RP5-961K14.1, RP1-95L4.4, TTC38, KBTBD4, SIRAL1, MTMR8, ARSL, RCL1, SOX7, CLCA2, IL20, SIRPG, MESP2, OGDH, JMJD7, FTLP12, FOXA3, ACTG1, SLC25A13, POMGNT2, CPNE1, CMTR1,
GTPBP6, NEK2P2, CLYBL, UNG, IFITM8P, NFYC, ARFGAP2, EEF1AKMT1, SLC16A13, GYG1, CABLES1, PI4KA, PATZ1, SNX17, MLH1, NKX2-6, GEMIN8, RP11-266L9.4, LRPPRC, EEF1A1, EFTUD2, PRPF6, PTPA, VPS35, AC092106.1,
LARGE2, CAPSL, STX3, ATG7, NHEJ1, TMEM215, DEFA11P, CHRFAM7A, EHD4, USP39, FABP3, MCM2, SLC25A3, IDI1, NUP93, ATP6V1B2, VPS18, NSDHL, CTB-96E2.2, CYP51A1, DERL3, RP11-815J4.7, PPIAP21, REC114, VPS11,
KYAT1, DND1P1, EIF4A1P2, NMT1, TUBGCP2, RPL23AP25, CASR, AAR2, CCL4, HMGB3P6, ATG13, TKT, RP11-544M22.13, PTDSS1, SOX30, USP11, RPA1, PDE4D, SHMT2, CPVL, PRIM2, KDM8, TEKT2, DDX19B, PPT1,
HACL1, RP11-5P18.10, PCIF1, GART, ZSWIM3, ELAC2, GFRA3, NLRP3, TTI1, DLST, USP5, FMNL1, TMEM132D, CAND2, DENND1C, BTD, SMIM43, NXPH2, MICB, NHLRC4, AC006445.7, CTC-448F2.3, RPUSD2, LPCAT3, RPS3AP49,
MTCO2P19, SPATA2L, ITPRIPL1, GEMIN5, TFIP11, RAB39A, MRPS27, NUDCD3, EIF4A1, BAHD1, RP11-736N17.11, CYP2S1, MCM5, RP11-599B13.6, GRHL3, TYW2, IKBKE, FBXO4, PCSK9, RP4-566D2.1, UCP1, HADHA, SLC5A6, MIPEP, PRKCE,
TTC23L, DUSP5, CTPS2, MCRS1, CORO1B, ATIC, RP11-566K19.5, TMEM164, PFAS, LITAF, TBC1D22B, TMEM86A, CKMT1A, TMEM97, GEMIN4, PKM, GOT2, ZBTB42, NONO, TBL3, EPHB2, IRAK1, DCTN2, ADSL, NRARP,
RP11-507D14.4, TAB1, FANCE, COMMD7, MTCH1, KRT18P17, ITGB4, DHX37, HES7, TMEM35A, PTDSS2, TRIM21, FETUB, KB-1396H2.2, BRME1, VWF, SLC2A6, RPS3AP5, SMARCB1, DUTP3, SDHAP3, SIRT2, APH1A, PUDP, PMEL
